GO term: selenocysteine insertion sequence binding
Species: Gallus gallus
Database: Gene Ontology annotations
Description: Binding to a selenocysteine insertion sequence (SECIS), a regulatory sequence within mRNA which directs incorporation of a selenocysteine at a stop codon (UGA) during translation.
Identifier: GO:0035368
Synonyms: SECIS binding
Parent terms: is a mRNA binding
Aspect: molecular function
Evidence codes: IBA biological aspect of ancestor; IEA electronic annotation

Genes annotated directly (3):
- EEFSEC (eukaryotic elongation factor, selenocysteine-tRNA specific): enables, IEA
- SECISBP2 (SECIS binding protein 2): enables, IEA; IBA
- SECISBP2L (SECIS binding protein 2 like): enables, IEA
